Set: {?schizophrenia}
Species: Homo sapiens
Database: Harmonizome dataset OMIM Gene-Disease Associations
Description: A major psychotic disorder characterized by abnormalities in the perception or expression of reality. It affects the cognitive and psychomotor functions. Common clinical signs and symptoms include delusions, hallucinations, disorganized thinking, and retreat from reality.. A severe emotional disorder of psychotic depth characteristically marked by a retreat from reality with delusion formation, HALLUCINATIONS, emotional disharmony, and regressive behavior. (Experimental Factor Ontology, EFO_0000692)
Link: http://www.omim.org/entry/181500
Set type: phenotype
Association: gene-phenotype associations by literature evidence for phenotype-causing gene mutations
Measurement: association by literature curation

Genes (1):
SCZD2
